sodium nitrate
Homo sapiens, Harmonizome dataset CTD Gene-Chemical Interactions

Link: http://ctdbase.org/detail.go?type=chem&acc=C031618
Set type: chemical
Association: gene-chemical associations by manual literature curation
Measurement: association by literature curation

Genes (9):
G6PD, PRDX5, LDHC, CASQ1, MPO, XDH, CAT, NOS3, CACNA2D1
